Gene set: PMC5355523 F7
Species: Homo sapiens
Database: Enrichr library PFOCR Pathways 2023
Study: PMC5355523
Set type: genes read from a pathway figure of a published paper
Resource: https://pfocr.wikipathways.org/

Genes (9):
- AGA (aspartylglucosaminidase)
- AGO2 (argonaute RISC catalytic component 2)
- FMR1 (fragile X messenger ribonucleoprotein 1)
- HDAC1 (histone deacetylase 1)
- HDAC2 (histone deacetylase 2)
- MOV10 (Mov10 RNA helicase)
- PUM2 (pumilio RNA binding family member 2)
- REST (RE1 silencing transcription factor)
- TET3 (tet methylcytosine dioxygenase 3)
